Phenotype: decreased myelin sheath thickness
Species: Mus musculus
Database: Mouse Genome Informatics, Mammalian Phenotype annotations of single-gene genotypes
Description: decrease in the depth of the insulating envelope that surrounds nerve fibers or axons
Identifier: MP:0011731
Synonyms: reduced myelin sheath thickness
Parent terms: is a abnormal myelin sheath morphology

Genes whose perturbation gives this phenotype (17):
- Kel (Kell metallo-endopeptidase): Kel<tm1Slee>/Kel<tm1Slee> PMID:24405768
- Gt(ROSA)26Sor (gene trap ROSA 26, Philippe Soriano): Gt(ROSA)26Sor<tm1(H1/tetO-RNAi:Fxn)Dhg>/Gt(ROSA)26Sor<+> PMID:29257745
- Mpz (myelin protein zero): Mpz<tm3.1Wra>/Mpz<tm3.1Wra> PMID:22689911; Mpz<tm3.1Wra>/Mpz<+> PMID:22689911
- Dst (dystonin): Dst<Gt(E182H05)Wrst>/Dst<Gt(E182H05)Wrst> PMID:25195653; Dst<dt-23Rbrc>/Dst<dt-23Rbrc> PMID:27693510
- Qki (quaking, KH domain containing RNA binding): Qki<qk-shk>/Qki<qk-shk> PMID:20506478
- Ndrg1 (N-myc downstream regulated gene 1): Ndrg1<em1Lxli>/Ndrg1<em1Lxli> PMID:35708320
- Tubb4a (tubulin, beta 4A class IVA): Tubb4a<em1Avan>/Tubb4a<em1Avan> PMID:32463361; Tubb4a<em1Avan>/Tubb4a<+> PMID:32463361
- Pmp22 (peripheral myelin protein 22): Pmp22<Tr-J>/? PMID:12090404
- Zfp24 (zinc finger protein 24): Zfp24<hmcns-2J>/Zfp24<hmcns-2J>
- Cyth1 (cytohesin 1): Cyth1<tm1Jya>/Cyth1<tm1Jya> PMID:23012656
- Bcas1 (brain enriched myelin associated protein 1): Bcas1<tm1Himo>/Bcas1<tm1Himo> PMID:28230289
- mt-Nd6 (NADH dehydrogenase 6, mitochondrial): mt-Nd6<m3Dwa> PMID:23129651
- Htt (huntingtin): Htt<tm2Detl>/Htt<+> PMID:25609071
- Sh3tc2 (SH3 domain and tetratricopeptide repeats 2): Sh3tc2<m1J>/Sh3tc2<m1J> PMID:28355569
- Xk (X-linked Kx blood group antigen, Kell and VPS13A binding protein): Xk<tm1Ariv>/Xk<tm1Ariv> PMID:24405768
- Ppm1l (protein phosphatase 1 (formerly 2C)-like): Ppm1l<tm1Tkoba>/Ppm1l<tm1Tkoba> PMID:27680501
- Dhtkd1 (dehydrogenase E1 and transketolase domain containing 1): Dhtkd1<tm1Mmgu>/Dhtkd1<tm1Mmgu> PMID:32169121; Dhtkd1<tm1Mmgu>/Dhtkd1<+> PMID:32169121
